# P2RY12

Organism: Homo sapiens
Source: Harmonizome dataset Pathway Commons Protein-Protein Interactions
Set type: interacting protein
Association: protein-protein associations from low-throughput or high-throughput protein-protein interaction data
Measurement: association by data aggregation

purinergic receptor P2Y, G-protein coupled, 12. The product of this gene belongs to the family of G-protein coupled receptors. This family has several receptor subtypes with different pharmacological selectivity, which overlaps in some cases, for various adenosine and uridine nucleotides. This receptor is involved in platelet aggregation, and is a potential target for the treatment of thromboembolisms and other clotting disorders. Mutations in this gene are implicated in bleeding disorder, platelet type 8 (BDPLT8). Alternative splicing results in multiple transcript variants of this gene. [provided by RefSeq, Jul 2013] (NCBI Entrez Gene Database, 64805)

Genes (1):
- GNAI2 (G protein subunit alpha i2)

Link: http://www.ncbi.nlm.nih.gov/gene/64805
